microRNA set: GO0043425 bhlh transcription factor binding
Species: Homo sapiens
Database: miEAA, miRWalk GO mature

microRNAs (66):
hsa-miR-1-3p, hsa-let-7f-5p, hsa-miR-449a, hsa-miR-181a-5p, hsa-miR-128-3p, hsa-miR-99b-5p, hsa-miR-93-3p, hsa-miR-335-5p, hsa-miR-92b-3p, hsa-miR-10a-5p, hsa-miR-221-3p, hsa-miR-34a-5p, hsa-miR-217-5p, hsa-miR-30e-5p, hsa-let-7d-5p, hsa-miR-331-3p, hsa-miR-186-5p, hsa-miR-125a-5p, hsa-miR-30c-5p, hsa-miR-362-3p, hsa-miR-9-5p, hsa-miR-342-3p, hsa-miR-181c-5p, hsa-miR-149-5p, hsa-miR-941,
hsa-miR-215-5p, hsa-miR-196a-5p, hsa-miR-324-5p, hsa-miR-192-5p, hsa-miR-494-3p, hsa-miR-138-5p, hsa-miR-223-3p, hsa-miR-454-3p, hsa-miR-615-3p, hsa-miR-142-3p, hsa-miR-339-5p, hsa-miR-130b-3p, hsa-let-7b-5p, hsa-let-7a-5p, hsa-miR-19b-3p, hsa-miR-125b-5p, hsa-miR-218-5p, hsa-miR-181b-5p, hsa-miR-29b-3p, hsa-miR-132-3p, hsa-miR-148a-3p, hsa-miR-877-5p, hsa-miR-155-5p, hsa-miR-199a-5p, hsa-miR-22-3p,
hsa-miR-200c-3p, hsa-miR-27a-3p, hsa-miR-222-3p, hsa-miR-188-5p, hsa-miR-625-5p, hsa-miR-16-5p, hsa-miR-21-5p, hsa-miR-133a-3p, hsa-miR-484, hsa-miR-320a-3p, hsa-miR-449b-5p, hsa-let-7c-5p, hsa-miR-124-3p, hsa-miR-17-5p, hsa-miR-216a-5p, hsa-miR-214-3p
